Organism: Mus musculus
Source: miEAA, miRTarBase mature

microRNAs (15):
- mmu-miR-129-5p
- mmu-miR-15a-5p
- mmu-miR-15b-5p
- mmu-miR-16-5p
- mmu-miR-181a-5p
- mmu-miR-182-5p
- mmu-miR-1907
- mmu-miR-195a-5p
- mmu-miR-29a-3p
- mmu-miR-29b-3p
- mmu-miR-29c-3p
- mmu-miR-31-5p
- mmu-miR-322-5p
- mmu-miR-497a-5p
- mmu-miR-96-5p

microRNA set: Bicd1
